# regulation of receptor-mediated endocytosis (GO:0048259)

Organism: Caenorhabditis elegans
Source: WormEnrichr library GO Biological Process AutoRIF
Set type: genes linked to the term through PubMed papers that mention both

Genes (22):
moa-2 rab-7 daf-12 let-23 lig-4 lgg-1 sem-5 chc-1 moa-1 egl-17 rme-4 daf-16 apl-1 rab-35 cul-4 cdt-2 cdt-1 vha-8 ddb-1 rme-1 rab-5 lin-12
